Compound: ML028 Analog
Species: Homo sapiens
Database: Probes & Drugs

Targets (4):
- ALDH1A1 (aldehyde dehydrogenase 1 family member A1): biochemical pActivity 4.4
- ALPL (alkaline phosphatase, biomineralization associated): biochemical pActivity 4.35
- KDM4E (lysine demethylase 4E): biochemical pActivity 4.55
- RORC (RAR related orphan receptor C): biochemical pActivity 4.45
